Organism: Homo sapiens
Source: Human Phenotype Ontology gene annotations

Genes with this phenotype in their diseases (24):
- FREM1 (FRAS1 related extracellular matrix 1): BNAR syndrome (OMIM:608980)
- PI4KA (phosphatidylinositol 4-kinase alpha): Gastrointestinal Defects and Immunodeficiency Syndrome 2 (OMIM:619708, 1/9)
- MNX1 (motor neuron and pancreas homeobox 1): Currarino triad (OMIM:176450)
- SPINT2 (serine peptidase inhibitor, Kunitz type 2): congenital secretory sodium diarrhea 3 (OMIM:270420, occasional)
- TCTN3 (tectonic family member 3): Orofaciodigital syndrome type 4 (ORPHA:2753, occasional)
- MED16 (mediator complex subunit 16): Guillouet-Gordon syndrome (OMIM:621220, 1/1)
- POLR1D (RNA polymerase I and III subunit D): Treacher-Collins syndrome (ORPHA:861, occasional)
- RECQL4 (RecQ like helicase 4): Baller-Gerold syndrome (OMIM:218600)
- AMOTL1 (angiomotin like 1): craniofaciocardiohepatic syndrome (OMIM:621192, 1/1)
- POLR1C (RNA polymerase I and III subunit C): Treacher-Collins syndrome (ORPHA:861, occasional)
- IL10RB (interleukin 10 receptor subunit beta): inflammatory bowel disease 25 (OMIM:612567, 1/1)
- KIF7 (kinesin family member 7): acrocallosal syndrome (OMIM:200990)
- DDB1 (damage specific DNA binding protein 1): White-Kernohan syndrome (OMIM:619426, 1/8)
- TCOF1 (treacle ribosome biogenesis factor 1): Treacher-Collins syndrome (ORPHA:861, occasional)
- DACT1 (dishevelled binding antagonist of beta catenin 1): Townes-Brocks syndrome 2 (OMIM:617466, 1/6); Townes-Brocks syndrome (ORPHA:857, very frequent)
- JAK3 (Janus kinase 3): T-B+NK- severe combined immunodeficiency due to JAK3 deficiency (ORPHA:35078, very rare)
- CCNQ (cyclin Q): syndactyly-telecanthus-anogenital and renal malformations syndrome (OMIM:300707, 2/7)
- RNU12 (RNA, U12 small nuclear): craniosynostosis-anal anomalies-porokeratosis syndrome (OMIM:603116)
- POLR1B (RNA polymerase I subunit B): Treacher-Collins syndrome (ORPHA:861, occasional)
- MKKS (MKKS centrosomal shuttling protein): McKusick-Kaufman syndrome (OMIM:236700)
- UBR1 (ubiquitin protein ligase E3 component n-recognin 1): Johanson-Blizzard syndrome (OMIM:243800)
- SALL1 (spalt like transcription factor 1): Townes-Brocks syndrome 1 (OMIM:107480, 1/4); Townes-Brocks syndrome (ORPHA:857, very frequent)
- SALL4 (spalt like transcription factor 4): IVIC syndrome (OMIM:147750, 1/26); IVIC syndrome (ORPHA:2307, occasional)
- LONP1 (lon peptidase 1, mitochondrial): CODAS syndrome (OMIM:600373, 2/10)

Phenotype: Rectovaginal fistula
The presence of a fistula between the vagina and the rectum.
Identifier: HP:0000143
Synonyms: Abnormal connection between rectum and vagina
Parent terms: is a Vaginal fistula; is a Rectal fistula
